Organism: Mus musculus
Source: miEAA, NPInter mature

microRNAs (1):
- mmu-miR-384-3p

microRNA set: NONMMUG007849
